Macrophage, Lung, Non-small Cell Lung Cancer
Homo sapiens, CellMarker 2.0

Cell Ontology: CL:0000235
Papers: miR-130a regulates macrophage polarization and is associated with non-small cell lung cancer. Oncology reports 2015 (PMID 26398698) | Spatial Density and Distribution of Tumor-Associated Macrophages Predict Survival in Non-Small Cell Lung Carcinoma. Cancer research 2020 (PMID 32699134) | Systems biology analysis identifies TNFRSF9 as a functional marker of tumor-infiltrating regulatory T-cell enabling clinical outcome prediction in lung cancer. Computational and structural biotechnology journal 2021 (PMID 33598101) | Single-Cell RNA Sequencing Reveals the Heterogeneity of Tumor-Associated Macrophage in Non-Small Cell Lung Cancer and Differences Between Sexes. Frontiers in immunology 2021 (PMID 34804043)
Tissue: Lung
Condition: Non-small Cell Lung Cancer

Marker genes (7):
- CD14 (CD14 molecule): experiment (PMID 32699134, 33598101)
- CD163 (CD163 molecule): experiment (PMID 26398698, 33598101, 34804043)
- CD68 (CD68 molecule): experiment (PMID 34804043)
- CD86 (CD86 molecule): experiment (PMID 34804043)
- CSF1R (colony stimulating factor 1 receptor): experiment (PMID 33598101)
- FCGR1A (Fc gamma receptor Ia): reported as CD64; experiment (PMID 32699134)
- MERTK (MER proto-oncogene, tyrosine kinase): experiment (PMID 32699134)
